Organism: Homo sapiens
Source: Harmonizome dataset TargetScan Predicted Conserved microRNA Targets
Set type: microRNA
Association: target gene-microRNA associations predicted using conserved miRNA seed sequences
Measurement: association by computational motif search

Genes (159):
LRP1B, POU3F2, INSM1, HIPK1, SMAD5, MEX3B, GALNT11, VIP, TMEM87A, SP4, FKBP7, ZFP64, TRHDE, B4GALT6, EVI2B, GADL1, BTBD3, TACC1, ZNF740, MEDAG, ZNF664, DTHD1, VEGFA, U2SURP, ADGRB3,
PTPRB, ZNF644, SLC12A6, BACH2, TPM4, LSM8, TTC39B, AUTS2, DPP9, NKX3-2, ADCY3, POLR1F, LDHA, DLL4, WDR5, CAPZB, CCDC140, KCTD9, RBM8A, TNMD, TMTC1, RALGPS1, DUSP4, MTHFD2L, MPZ,
PSMA2, PEA15, TCF12, EIF2S3, PHOX2B, HNRNPA3, OTX1, STC2, ADD3, AGPS, CUL2, NLGN4X, NAMPT, SH3GLB1, TGFB2, TSHZ2, YTHDC1, HNRNPU, GLI2, PPARGC1A, NEUROG2, GK5, ZCCHC8, BCLAF1, ZNRF2,
CEBPD, DDX5, KLHL29, REST, CASZ1, NOTCH1, ENAH, MED14, CD164, RAPGEF2, HACE1, GARRE1, SHISA2, DPH6, ZDHHC18, GON7, SRSF1, PLS3, MMAB, N4BP1, HELZ2, ZNF474, PITPNB, BTBD7, CALML4,
ULK2, TBC1D14, ZDHHC8, EYA4, NRXN3, USP47, RBBP4, NAP1L1, CHD9, E2F6, ADCYAP1, PRPS1, MAP3K2, FAM131B, RAB39B, TASOR, CTDSPL, PRRG1, CDC42EP3, CAPN6, SLC5A3, ZCCHC24, NR3C1, CLCN5, GPR85,
IL6ST, AKAP5, RICTOR, CUL5, RAP1GDS1, TLK1, ST8SIA4, PDE4D, RBM12, IPO7, ACVR2B, DRP2, ATG7, CNBP, BCL2, CDC42SE2, CCNT2, PAX6, SLC12A2, ONECUT2, CA5B, C1GALT1, STAM2, CLIC4, C2orf69,
LRP6, LPCAT2, LCOR, VEZF1, ZMYM2, GDAP2, MIP, TRPS1, ZNF81

Set: hsa-miR-3668
Link: http://www.targetscan.org/cgi-bin/targetscan/vert_70/targetscan.cgi?mirg=hsa-miR-3668
